Organism: Rattus norvegicus
Source: Rat Genome Database disease ontology annotations
Evidence codes: IEP expression pattern; ISO sequence orthology; ISS sequence or structural similarity

Genes annotated directly (47):
- Actr1a (actin related protein 1A): ISO PMID:11829462
- Alms1 (ALMS1, centrosome and basal body associated protein): ISO from ClinVar PMID:28492532
- Arpc4 (actin related protein 2/3 complex, subunit 4): ISO PMID:12054546
- Bnip1 (BCL2 interacting protein 1): ISO PMID:15716609
- Brip1 (BRCA1 interacting DNA helicase 1): ISO PMID:25391381
- Calca (calcitonin-related polypeptide alpha): ISO from CTD PMID:16289943
- Col11a2 (collagen type XI alpha 2 chain): ISO from ClinVar PMID:28492532
- Ctss (cathepsin S): ISO PMID:7717452
- Dbn1 (drebrin 1): ISO PMID:12009525
- Dyrk1a (dual specificity tyrosine phosphorylation regulated kinase 1A): ISO PMID:18658135; ISO PMID:18696092; ISS from MouseDO | treatment, ISO PMID:23220201; ISO PMID:28647555
- Ercc2 (ERCC excision repair 2, TFIIH core complex helicase subunit): ISO PMID:9714461
- Ercc3 (ERCC excision repair 3, TFIIH core complex helicase subunit): ISO PMID:10328528
- Fabp3 (fatty acid binding protein 3): ISO PMID:15068254
- Gart (phosphoribosylglycinamide formyltransferase, phosphoribosylglycinamide synthetase, phosphoribosylaminoimidazole synthetase): ISO PMID:9328467
- Gata1 (GATA binding protein 1): ISO from ClinVar PMID:16783379
- Gdi2 (GDP dissociation inhibitor 2): ISO PMID:11771757
- Gstm2 (glutathione S-transferase mu 2): ISO from CTD PMID:11771762
- Hnmt (histamine N-methyltransferase): ISO PMID:11880199
- Hspd1 (heat shock protein family D (Hsp60) member 1): ISO PMID:12515899
- Igfbp3 (insulin-like growth factor binding protein 3): ISO PMID:9469274
- Kcnj6 (potassium inwardly-rectifying channel, subfamily J, member 6): ISO PMID:22178330
- Mir125b2 (microRNA 125b-2): ISO from CTD PMID:29403643
- Mir155 (microRNA 155): ISO from CTD PMID:29403643
- Mir802 (microRNA 802): ISO from CTD PMID:29403643
- Mir99a (microRNA 99a): ISO from CTD PMID:29403643
- Mirlet7c-1 (microRNA let-7c): ISO from CTD PMID:29403643
- Mmp9 (matrix metallopeptidase 9): ISO PMID:24519975
- Mthfd1 (methylenetetrahydrofolate dehydrogenase, cyclohydrolase and formyltetrahydrofolate synthetase 1): ISO PMID:15068241 | susceptibility, ISO PMID:25671679
- Mthfr (methylenetetrahydrofolate reductase): ISO from CTD PMID:16353284 | susceptibility, ISO PMID:16489479
- Myl7 (myosin light chain 7): ISO PMID:12083776
- Napb (NSF attachment protein beta): ISO PMID:11244216
- Ntf3 (neurotrophin 3): ISO from CTD PMID:16289943
- Pcnt (pericentrin): ISO PMID:22552340; ISO PMID:23979692
- Pik3ca (phosphatidylinositol-4,5-bisphosphate 3-kinase, catalytic subunit alpha): ISO from ClinVar PMID:25741868
- Prdx2 (peroxiredoxin 2): ISO from CTD PMID:11771762
- Prdx6 (peroxiredoxin 6): ISO from CTD PMID:11771762
- Rcan1 (regulator of calcineurin 1): ISO from CTD PMID:15906378
- Reln (reelin): ISO PMID:20025970
- Rplp0 (ribosomal protein lateral stalk subunit P0): IEP PMID:25261685
- S100b (S100 calcium binding protein B): ISO from CTD PMID:12888777
- Slc19a1 (solute carrier family 19 member 1): ISO from CTD PMID:16845273
- Snap25 (synaptosome associated protein 25): ISO PMID:12499044
- Sod1 (superoxide dismutase 1): ISO from CTD PMID:11181815; ISO PMID:15464862
- Srsf4 (serine and arginine rich splicing factor 4): ISO PMID:16847874
- Timp1 (TIMP metallopeptidase inhibitor 1): ISO PMID:24519975
- Tuba1a (tubulin, alpha 1A): ISO PMID:21262400
- Vip (vasoactive intestinal peptide): ISO from CTD PMID:16289943; ISO PMID:19037032

Shown not to apply (1):
- Mthfd1 : no association, ISO PMID:22339736

Further genes annotated to more specific terms (9):
- Stag2 (STAG2 cohesin complex component)
- Ctcf (CCCTC-binding factor)
- Nras (NRAS proto-oncogene, GTPase)
- Rad21 (RAD21 cohesin complex component)
- Jak1 (Janus kinase 1)
- Tp53 (tumor protein p53)
- Dcaf7 (DDB1 and CUL4 associated factor 7)
- Kansl1 (KAT8 regulatory NSL complex subunit 1)
- Ezh2 (enhancer of zeste 2 polycomb repressive complex 2 subunit)

Disease: Down syndrome
A chromosomal duplication syndrome that is characterized by flat-looking facial features and weak muscle tone (hypotonia) in infancy and is caused by trisomy of all or a critical portion of chromosome 21 and is associated with intellectual disability.
Identifier: DOID:14250
Synonyms: 47,XX,+21; 47,XY,+21; complete trisomy 21 syndrome; Down's syndrome; Down's syndrome - trisomy 21; Downs syndrome
Parent terms: is a intellectual disability; is a Trisomy; is a Multiple Abnormalities
Child terms with annotated genes: transient myeloproliferative syndrome (1); myeloid leukemia associated with Down Syndrome (10)
